Relations of Homo sapiens LMAN2L in MSigDB transcription factor motif sets, through Pathway Commons

LMAN2L has its expression controlled by HSF1; MYOD1; PITX2; SP1; TCF3; ZIC1; ZIC2.